Organism: Homo sapiens
Source: CellMarker 2.0
Tissue: Undefined
Condition: normal

Marker genes (5):
- INS (insulin): experiment (PMID 31068696)
- NKX6-1 (NK6 homeobox 1): reported as NKX6.1; experiment (PMID 31068696)
- PDX1 (pancreatic and duodenal homeobox 1): experiment (PMID 31068696)
- ISL1 (ISL LIM homeobox 1): experiment (PMID 31068696)
- PAX4 (paired box 4): experiment (PMID 31068696)

Cell type: Stem-cell-derived-beta cell, Undefined
Papers: Charting cellular identity during human in vitro β-cell differentiation. Nature 2019 (PMID 31068696)
